Organism: Gallus gallus
Source: Gene Ontology annotations
Aspect: biological process
Evidence codes: IEA electronic annotation

Genes annotated directly (1):
- ANGEL2 (angel homolog 2): involved in, IEA

GO term: negative regulation of tRNA processing
Any process that stops, prevents, or reduces the frequency, rate or extent of tRNA processing.
Identifier: GO:2000236
Synonyms: negative regulation of tRNA maturation
Parent terms: is a negative regulation of gene expression; is a negative regulation of tRNA metabolic process; is a regulation of tRNA processing
Regulates: negatively regulates tRNA processing
